serotonin receptor activity (GO:0099589)
Caenorhabditis elegans, WormEnrichr library GO Molecular Function GeneRIF

Set type: genes linked to the term through PubMed papers that mention both

Genes (14):
- hsf-1 (Heat shock transcription factor hsf-1)
- daf-16 (Forkhead box protein O)
- ser-7 (G-protein coupled receptors family 1 profile domain-containing protein)
- deg-1 (Degenerin deg-1)
- ocr-2 (Ion transport domain-containing protein)
- ser-1 (G-protein coupled receptors family 1 profile domain-containing protein)
- aak-2 (5'-AMP-activated protein kinase catalytic subunit alpha-2)
- daf-6 (SSD domain-containing protein)
- lin-18 (Inactive tyrosine-protein kinase RYK)
- ser-5 (G-protein coupled receptors family 1 profile domain-containing protein)
- mod-1 (Serotonin-gated chloride channel mod-1)
- osm-9 (Ion transport domain-containing protein)
- mec-4 (Degenerin mec-4)
- kcc-2 (K+/Cl-Cotransporter)
